Pathway: Circadian rhythm pathway
Species: Rattus norvegicus
Database: NCI-Nature Pathway Interaction Database, Enrichment Map gene sets
Note: members projected from human orthologs

Genes (15):
- Nr1d1 (nuclear receptor subfamily 1, group D, member 1)
- Per1 (period circadian regulator 1)
- Nono (non-POU domain containing, octamer-binding)
- Csnk1e (casein kinase 1, epsilon)
- Bhlhe40 (basic helix-loop-helix family, member e40)
- Npas2 (neuronal PAS domain protein 2)
- Atr (ATR checkpoint kinase)
- Wdr5 (WD repeat domain 5)
- Bmal1 (basic helix-loop-helix ARNT like 1)
- Timeless (timeless circadian regulator)
- Cry2 (cryptochrome circadian regulator 2)
- Per2 (period circadian regulator 2)
- Chek1 (checkpoint kinase 1)
- Clock (clock circadian regulator)
- Cry1 (cryptochrome circadian regulator 1)
